Organism: Homo sapiens
Source: ChEA3 tissue library, urinary
Content: genes co-expressed with the factor in samples of this tissue

Co-expressed genes (300):
AC007000.10, SPDYE16, ABCC5, SPG11, DMTF1, SPDYE8, TRIM66, OGT, SMG1, ZKSCAN1, SPDYE10, SCAF11, BNIP3P42, OGA, TET2, KMT2C, GTF2I, GS1-124K5.2, NF1, RAB11FIP1P1, MON2, MKLN1, VPS13B, POLR2J2, RP1-315G1.1,
OMG, AKAP9, NFAT5, MLH3, LNPEP, VPS13C, TMEM168, DGKH, CHD9, KRIT1, ARID2, ARID1B, SLC68A2P, VPS8, GSAP, ZNF33B, MRTFB, GS1-165B14.2, USP34, UBN2, ZNF33A, FBXL4, VPS13D, USP31, ZNF846,
LPP, ZMYM2, ACTR3C, ELK4, PGAP1, ZNF160, RP11-274B21.1, RP11-420A21.1, FNTA, RP11-351O1.4, OXR1, ATF7IP, ZNF252P, REL, WASH5P, TIGD1, PSMD10P1, SMG1P3, SMG1P1, DDX18P5, RP11-631M21.7, ZNF680, SHOC1, SOS1, POC1B,
ZNF292, ZFC3H1, SPATA31G1, CROT, ZNF440, LONP2, RBL2, INSYN2A, BLTP1, NHLRC2, AL590762.10, ZNF808, USP15, AVL9, ZNF107, CCSER1, ZNF587B, CTNND1, SNX13, TRIM4, WDR74, RP5-1049G16.4, AP000769.1, NIPAL2, BNIP3P26,
ZDHHC21, AKAP11, SPDYE3, ZNF708, RABGAP1L, DTX2P1, ZNF91, RNF213, MSI2, ADGB, AC002543.2, NPEPPS, TRIM38, ZNF528, ARFGEF1, TRIM13, RP11-22B10.3, ALG13, ANKMY1, BRAF, REV1, ZNF83, ERCC6, SDR42E1, AHR,
KRR1P1, BPTF, WDR27, IKZF2, KARS1P1, RP11-123N4.4, RP11-530N7.2, ZNF493, CRIPTOP5, STON2, PATJ, RP11-995C19.2, NKTR, TTC17, RP11-829H16.5, CAPRIN2, SLX4IP, ZNF562, LCOR, ZNF75BP, NPIPB4, RP11-8L18.3, BAZ2B, RP11-793H13.12, BMP2KL,
RUFY2, ZNF641, B4GALNT2, ANKRD50, RP11-74D7.1, AGO4, ZNF552, FRY, PTK2, MAP3K2, RP11-177N22.2, ZNF561, ZNF700, ARAP2, POU5F2, RP11-332O19.2, NDUFS5P1, KTN1, RWDD4P1, AAK1, ZNF780B, HECTD2, BNIP3P25, RP11-393I2.2, CTD-2062A1.2,
NCOA3, BIRC6, RP1-37M3.8, ZNF776, ARL4AP1, ALOX12P2, ZNF81, RP11-162G10.1, RC3H1, RP1-95L4.2, ZNF321P, BRWD3, RP11-798G7.4, RP11-188C12.2, ZNF207, CENPUP2, ABCA5, USF3, SYNRG, NCOA2, HLA-DQA1, AC003989.4, ASH1L, ACP6, SAMD12,
INPP4B, CMYA5, FRYL, MARK3P1, RP11-632K20.7, SLC38A2, ZFYVE16, HERC2P9, UBR2, SZT2, NAIP, SERINC5, ATG2B, ARHGAP32, MBD5, TRIP11, MR1, TBL1XR1, ZNF320, CYP3A5, AP004289.2, RP11-474D14.2, SETX, MINDY2, JMJD7-PLA2G4B,
RP11-474L11.5, ST3GAL5, TBX3, CFLAR, RP11-420K10.1, PFN1P2, SORL1, VWA8, RP11-255H23.2, RP1-168P16.3, RAD51B, DOCK5, ZBTB37, GAPDHP42, RALGAPB, MAPK10, RP11-705C15.2, AP004289.1, FAT1, ARFGEF3, CCNT2, DICER1, TP63, MCTP2, INTS6,
KATNBL1, RP11-56B16.1, TEP1, RP11-665C16.1, TENT2, SLC25A3P2, RP11-349G13.3, KANSL1, RP11-507K12.1, BICRAL, ZNF439, ABHD2, CYP19A1, SP1, TAS2R30, TSHZ2, THADA, IKBKB, RELCH, AHSA2P, ICE2, TMC7, MGA, RP11-351O1.3, RSRP1,
ANAPC4, TSC1, DENND4A, SRP72P2, DDX3P1, DDX18P1, ZNF264, AC006461.2, AC004980.10, ARL13A, SACK1F, DDHD1, RP11-316K19.3, LTO1, SYTL2, ZNF559, ZNF248, COG3, RPL9P30, RP11-75A9.3, COX5BP3, PLEKHH1, NUFIP2, INO80D, SIDT1

Transcription factor: ZNF655 (zinc finger protein 655)
